Organism: Mus musculus
Source: Gene Ontology annotations
Aspect: biological process
Evidence codes: IEA electronic annotation; ISO sequence orthology; ISS sequence or structural similarity

Genes annotated directly (3):
- Dnph1 (2'-deoxynucleoside 5'-phosphate N-hydrolase 1): involved in, ISS; IEA; ISO
- Qng1 (Q-nucleotide N-glycosylase 1): involved in, ISS; IEA; ISO
- Dctd (dCMP deaminase): involved in, ISS; IEA; ISO

Further genes annotated to more specific terms (4):
Adk Aprt Hprt1 Pgm2

GO term: nucleoside salvage
Any process which produces a nucleotide, a nucleobase linked to either beta-D-ribofuranose (ribonucleoside) or 2-deoxy-beta-D-ribofuranose (a deoxyribonucleotide), from derivatives of it without de novo synthesis.
Identifier: GO:0043174
Parent terms: is a nucleoside biosynthetic process; is a metabolic compound salvage
Child terms with annotated genes: purine ribonucleoside salvage (4)
